Organism: Homo sapiens
Source: DisGeNET, all sources
Class: Neoplastic Process

Score 0.1 to 0.3 (1):
NOTCH1

Score below 0.1, mostly text-mined (118):
- TAL1 (TAL bHLH transcription factor 1, erythroid differentiation factor)
- CDKN2A (cyclin dependent kinase inhibitor 2A)
- TLX3 (T cell leukemia homeobox 3)
- TRBV20OR9-2 (T cell receptor beta variable 20/OR9-2 (non-functional))
- IL7R (interleukin 7 receptor)
- KMT2A (lysine methyltransferase 2A)
- FBXW7 (F-box and WD repeat domain containing 7)
- AKT1 (AKT serine/threonine kinase 1)
- BCL2 (BCL2 apoptosis regulator)
- ETV6 (ETS variant transcription factor 6)
- MYC (MYC proto-oncogene, bHLH transcription factor)
- TP53 (tumor protein p53)
- H3P10 (H3 histone pseudogene 10)
- ABL1 (ABL proto-oncogene 1, non-receptor tyrosine kinase)
- RUNX1 (RUNX family transcription factor 1)
- CCND2 (cyclin D2)
- CD6 (CD6 molecule)
- CDKN2B (cyclin dependent kinase inhibitor 2B)
- FOXO3 (forkhead box O3)
- TLX1 (T cell leukemia homeobox 1)
- NRAS (NRAS proto-oncogene, GTPase)
- PIK3CA (phosphatidylinositol-4,5-bisphosphate 3-kinase catalytic subunit alpha)
- PIK3CB (phosphatidylinositol-4,5-bisphosphate 3-kinase catalytic subunit beta)
- PIK3CD (phosphatidylinositol-4,5-bisphosphate 3-kinase catalytic subunit delta)
- PIK3CG (phosphatidylinositol-4,5-bisphosphate 3-kinase catalytic subunit gamma)
- PSMB6 (proteasome 20S subunit beta 6)
- YY1 (YY1 transcription factor)
- DLL1 (delta like canonical Notch ligand 1)
- ARSA (arylsulfatase A)
- ATM (ATM serine/threonine kinase)
- BCR (BCR activator of RhoGEF and GTPase)
- CCND3 (cyclin D3)
- CD3E (CD3 epsilon subunit of T-cell receptor complex)
- CD7 (CD7 molecule)
- CD33 (CD33 molecule)
- CD34 (CD34 molecule)
- CD47 (CD47 molecule)
- CD59 (CD59 molecule (CD59 blood group))
- CDC34 (cell division cycle 34, ubiquitin conjugating enzyme)
- CDK4 (cyclin dependent kinase 4)
- CDKN3 (cyclin dependent kinase inhibitor 3)
- MAP3K8 (mitogen-activated protein kinase kinase kinase 8)
- CSF2 (colony stimulating factor 2)
- CTNNB1 (catenin beta 1)
- CYLD (CYLD lysine 63 deubiquitinase)
- DNMT3A (DNA methyltransferase 3 alpha)
- ATN1 (atrophin 1)
- DUSP1 (dual specificity phosphatase 1)
- FANCD2 (FA complementation group D2)
- FCER2 (Fc epsilon receptor II)
- FLT3 (fms related receptor tyrosine kinase 3)
- HLA-G (major histocompatibility complex, class I, G)
- HES1 (hes family bHLH transcription factor 1)
- IFNG (interferon gamma)
- IGFBP7 (insulin like growth factor binding protein 7)
- IL3RA (interleukin 3 receptor subunit alpha)
- IL7 (interleukin 7)
- JAK1 (Janus kinase 1)
- JAK2 (Janus kinase 2)
- JAK3 (Janus kinase 3)
- KIT (KIT proto-oncogene, receptor tyrosine kinase)
- KRT7 (keratin 7)
- AFF3 (ALF transcription elongation factor 3)
- LMO1 (LIM domain only 1)
- LYL1 (LYL1 basic helix-loop-helix family member)
- SMAD3 (SMAD family member 3)
- MEF2C (myocyte enhancer factor 2C)
- CD99 (CD99 molecule (Xg blood group))
- AFDN (afadin, adherens junction formation factor)
- MME (membrane metalloendopeptidase)
- MTAP (methylthioadenosine phosphorylase)
- MTTP (microsomal triglyceride transfer protein)
- NCAM1 (neural cell adhesion molecule 1)
- NFATC3 (nuclear factor of activated T cells 3)
- NOTCH3 (notch receptor 3)
- NUP98 (nucleoporin 98 and 96 precursor)
- PRKN (parkin RBR E3 ubiquitin protein ligase)
- PAX5 (paired box 5)
- PDGFRA (platelet derived growth factor receptor alpha)
- ABCB1 (ATP binding cassette subfamily B member 1)
- PLK1 (polo like kinase 1)
- PRKCA (protein kinase C alpha)
- RAP1GDS1 (Rap1 GTPase-GDP dissociation stimulator 1)
- S100A4 (S100 calcium binding protein A4)
- SAI1 (suppression of anchorage independence 1)
- SET (SET nuclear proto-oncogene)
- STAT3 (signal transducer and activator of transcription 3)
- SULT1E1 (sulfotransferase family 1E member 1)
- TALDO1 (transaldolase 1)
- TP73 (tumor protein p73)
- TSN (translin)
- MLLT10 (MLLT10 histone lysine methyltransferase DOT1L cofactor)
- FGF23 (fibroblast growth factor 23)
- CACNG2 (calcium voltage-gated channel auxiliary subunit gamma 2)
- MRPL28 (mitochondrial ribosomal protein L28)
- KHDRBS1 (KH RNA binding domain containing, signal transduction associated 1)
- SUB1 (SUB1 regulator of transcription)
- NXT1 (nuclear transport factor 2 like export factor 1)
- TFDP3 (transcription factor Dp family member 3)
- SCLY (selenocysteine lyase)
- DLL4 (delta like canonical Notch ligand 4)
- SHQ1 (SHQ1, H/ACA ribonucleoprotein assembly factor)
- POGLUT1 (protein O-glucosyltransferase 1)
- PRDM16 (PR/SET domain 16)
- CRLF2 (cytokine receptor like factor 2)
- IRX3 (iroquois homeobox 3)
- MUL1 (mitochondrial E3 ubiquitin protein ligase 1)
- BAALC (BAALC binder of MAP3K1 and KLF4)
- ASRGL1 (asparaginase and isoaspartyl peptidase 1)
- ARHGAP24 (Rho GTPase activating protein 24)
- PHF6 (PHD finger protein 6)
- LRSAM1 (leucine rich repeat and sterile alpha motif containing 1)
- CBLL2 (Cbl proto-oncogene like 2)
- MIR29C (microRNA 29c)
- MIR30A (microRNA 30a)
- MIR425 (microRNA 425)
- LINC02605 (long independently transcribed non-coding RNA 2605)
- H3P9 (H3 histone pseudogene 9)

Disease: Childhood T Acute Lymphoblastic Leukemia
UMLS: C0279583
